microRNA set: mitotic G2 DNA damage checkpoint
Species: Homo sapiens
Database: miEAA, miRPathDB GO Biological process mature

microRNAs (3):
- hsa-miR-4747-3p
- hsa-miR-376c-3p
- hsa-miR-490-5p
